# condensed nuclear chromosome

Organism: Rattus norvegicus
Source: Gene Ontology annotations
Aspect: cellular component
Evidence codes: IBA biological aspect of ancestor; IDA direct assay; IEA electronic annotation; ISO sequence orthology; ISS sequence or structural similarity

A highly compacted molecule of DNA and associated proteins resulting in a cytologically distinct nuclear chromosome.

Genes annotated directly (9):
- Brca1 (BRCA1, DNA repair associated): is active in, IBA | located in, ISO
- Chek1 (checkpoint kinase 1): located in, ISS; ISO
- Dmc1 (DNA meiotic recombinase 1): is active in, IBA | located in, IEA; ISO
- Iho1 (interactor of HORMAD1 1): is active in, IBA | located in, ISO
- Lrpprc (leucine-rich pentatricopeptide repeat containing): located in, ISS; ISO
- Mre11 (MRE11 double strand break repair nuclease): located in, IDA PMID:10855503
- Psmc3ip (PSMC3 interacting protein): is active in, IBA
- Rad50 (RAD50 double strand break repair protein): is active in, IBA | located in, IDA PMID:10855503
- Shoc1 (shortage in chiasmata 1): is active in, IBA | located in, IEA; ISO

Genes annotated directly: located in, ISO (40):
Hist1h2ah, Ttn, Sycp1, H2ac25, H2ac21, Mlh1, H2ac10, Ncapd3, H2ac18, hist1h2ail2, Hist1h2ai, Tex11, Brd4, Mlh3, H2ac1, Ncaph2, Hist1h2af, H2ac4, Rpa1, H2ac23, H2aj, H2ax, Ncapd2, Lig3, H1f6,
Rad51, Ncapg2, LOC100910554, Nek2, Hist1h2an, Rrs1, Hist1h2ac, H2ac12, Sycp3, Ccnb1ip1, Nifk, H2ac20, Hist1h2al1, Dnmt3l, Hist2h2aa2

Genes annotated directly: located in, IEA; ISO (22):
- Ncapg (non-SMC condensin I complex, subunit G)
- Add3 (adducin 3)
- Nol6 (nucleolar protein 6)
- Ago3 (argonaute RISC catalytic component 3)
- Rad21 (RAD21 cohesin complex component)
- Sun2 (Sad1 and UNC84 domain containing 2)
- Hormad1 (HORMA domain containing 1)
- Topbp1 (DNA topoisomerase II binding protein 1)
- Tubg1 (tubulin, gamma 1)
- Smc2 (structural maintenance of chromosomes 2)
- Msh4 (mutS homolog 4)
- Stag3 (STAG3 cohesin complex component)
- Smc1b (structural maintenance of chromosomes 1B)
- Rcc1 (regulator of chromosome condensation 1)
- Cdx2 (caudal type homeo box 2)
- Rec8 (REC8 meiotic recombination protein)
- Kifap3 (kinesin-associated protein 3)
- Ncaph (non-SMC condensin I complex, subunit H)
- Rad21l1 (RAD21 cohesin complex component like 1)
- Chmp1a (charged multivesicular body protein 1A)
- Smc4 (structural maintenance of chromosomes 4)
- Rsph1 (radial spoke head component 1)

Further genes annotated to more specific terms (37):
- Sycp2l (synaptonemal complex protein 2-like)
- Rad9b (RAD9 checkpoint clamp component B)
- Rnf212 (ring finger protein 212)
- P3h4 (prolyl 3-hydroxylase family member 4)
- Rad9a (RAD9 checkpoint clamp component A)
- Six6os1 (Six6 opposite strand transcript 1)
- Hspa2 (heat shock protein family A (Hsp70) member 2)
- Msh5 (mutS homolog 5)
- Syce3 (synaptonemal complex central element protein 3)
- Tex12 (testis expressed 12)
- LOC134484028 (X-linked lymphocyte-regulated protein 3A-like)
- Smc1a (structural maintenance of chromosomes 1A)
- Syn1 (synapsin I)
- Plk1 (polo-like kinase 1)
- Fam9b (family with sequence similarity 9, member B)
- Xlr4a (X-linked lymphocyte-regulated 4A)
- Mei4 (meiotic double-stranded break formation protein 4)
- Blm (BLM RecQ like helicase)
- Syce2 (synaptonemal complex central element protein 2)
- Hus1 (HUS1 checkpoint clamp component)
- Sycp2 (synaptonemal complex protein 2)
- Xlr3a (X-linked lymphocyte-regulated 3A)
- Brca2 (BRCA2, DNA repair associated)
- Rnf212b (ring finger protein 212B)
- Wapl (WAPL cohesin release factor)
- Hormad2 (HORMA domain containing 2)
- Sycp3l2 (synaptonemal complex protein 3 like 2)
- LOC134484030 (X-linked lymphocyte-regulated protein 5C-like)
- Smc3 (structural maintenance of chromosomes 3)
- Syce1 (synaptonemal complex central element protein 1)
- Kash5 (KASH domain containing 5)
- Incenp (inner centromere protein)
- LOC100911047 (X-linked lymphocyte-regulated protein 3A-like)
- Fkbp6 (FKBP prolyl isomerase family member 6)
- Syce1l (synaptonemal complex central element protein 1-like)
- 3830403N18Rikl (RIKEN cDNA 3830403N18 gene like)
- Rad1 (RAD1 checkpoint DNA exonuclease)

Identifier: GO:0000794
Parent terms: is a nuclear chromosome; is a condensed chromosome
Child terms with annotated genes: chiasma (2); recombination nodule (2); checkpoint clamp complex (4); synaptonemal structure (50)
